# Neonatal electro-clinical seizure with behavior arrest

Organism: Homo sapiens
Source: Human Phenotype Ontology gene annotations

Neonatal electro-clinical non-motor seizure with behavior arrest is a type of neonatal electro-clinical seizure characterized by an arrest of activities, freezing, immobilization, with or without apnea and/or other autonomic manifestations.

Genes with this phenotype in their diseases (5):
- KCNQ2 (potassium voltage-gated channel subfamily Q member 2): Self-limited infantile epilepsy (ORPHA:306, occasional)
- KCNQ3 (potassium voltage-gated channel subfamily Q member 3): Self-limited infantile epilepsy (ORPHA:306, occasional)
- PRRT2 (proline rich transmembrane protein 2): Self-limited infantile epilepsy (ORPHA:306, occasional)
- SCN2A (sodium voltage-gated channel alpha subunit 2): Self-limited infantile epilepsy (ORPHA:306, occasional)
- SCN8A (sodium voltage-gated channel alpha subunit 8): Self-limited infantile epilepsy (ORPHA:306, occasional)

Identifier: HP:0032823
Synonyms: Neonatal electro-clinical seizure with behaviour arrest; Neonatal electroclinical seizure with behavioral arrest; Neonatal electroclinical seizure with behavioural arrest
Parent terms: is a Neonatal electro-clinical non-motor seizure
